# hypertrophic cardiomyopathy 27

Organism: Danio rerio
Source: Alliance of Genome Resources disease annotations
Evidence codes: IEA electronic annotation

A familial hypertrophic cardiomyopathy characterized by biventricular involvement and atypical distribution of hypertrophy that has material basis in homozygous or compound heterozygous mutation in the ALPK3 gene on chromosome 15q25.3.

Associated genes (2):
- alpk3b (alpha kinase 3b): implicated via orthology, IEA based on ALPK3 (Hsa)
- alpk3a (alpha kinase 3a): implicated via orthology, IEA based on ALPK3 (Hsa)

Identifier: DOID:0061102
Synonyms: CMH27; familial hypertrophic cardiomyopathy 27
Parent terms: is a autosomal recessive disease; is a familial hypertrophic cardiomyopathy
